Organism: Homo sapiens
Source: Gene Ontology annotations
Aspect: molecular function
Evidence codes: IBA biological aspect of ancestor; IEA electronic annotation

Genes annotated directly (2):
- GNA12 (G protein subunit alpha 12): enables, IBA; IEA
- GNA13 (G protein subunit alpha 13): enables, IBA

GO term: D5 dopamine receptor binding
Binding to a D5 dopamine receptor.
Identifier: GO:0031752
Synonyms: D1B dopamine receptor binding
Parent terms: is a dopamine receptor binding
